# positive regulation of T-helper 17 cell lineage commitment

Organism: Xenopus laevis
Source: Gene Ontology annotations
Aspect: biological process
Evidence codes: ISS sequence or structural similarity

Any process that activates or increases the frequency, rate or extent of T-helper 17 cell lineage commitment.

Genes annotated directly (2):
- brd4.L (bromodomain containing 4 L homeolog): acts upstream of or within, ISS
- brd4.S (bromodomain containing 4 S homeolog): acts upstream of or within, ISS

Identifier: GO:2000330
Synonyms: positive regulation of T-helper 17 cell fate commitment; positive regulation of Th17 cell lineage commitment; positive regulation of Th17 fate commitment
Parent terms: is a positive regulation of cell fate commitment; is a positive regulation of T-helper 17 cell differentiation; is a regulation of T-helper 17 cell lineage commitment
Regulates: positively regulates T-helper 17 cell lineage commitment
